Organism: Arabidopsis thaliana
Source: Gene Ontology annotations
Aspect: biological process
Evidence codes: IBA biological aspect of ancestor

Genes annotated directly (1):
- SRS (Seryl-tRNA synthetase): involved in, IBA

GO term: mitochondrial seryl-tRNA aminoacylation
The process of coupling serine to seryl-tRNA in a mitochondrion, catalyzed by seryl-tRNA synthetase. In tRNA aminoacylation, the amino acid is first activated by linkage to AMP and then transferred to either the 2'- or the 3'-hydroxyl group of the 3'-adenosine residue of the tRNA.
Identifier: GO:0070158
Parent terms: is a seryl-tRNA aminoacylation; is a tRNA aminoacylation for mitochondrial protein translation
